# DCBLD1

Organism: Homo sapiens
Source: miEAA, NPInter mature

microRNAs (49):
- hsa-miR-100-5p
- hsa-miR-103a-2-5p
- hsa-miR-106a-3p
- hsa-miR-124-3p
- hsa-miR-1243
- hsa-miR-1271-5p
- hsa-miR-130a-3p
- hsa-miR-140-3p
- hsa-miR-144-3p
- hsa-miR-182-3p
- hsa-miR-1825
- hsa-miR-1910-5p
- hsa-miR-1914-3p
- hsa-miR-2110
- hsa-miR-214-3p
- hsa-miR-23a-3p
- hsa-miR-23b-3p
- hsa-miR-30a-3p
- hsa-miR-30b-3p
- hsa-miR-30c-1-3p
- hsa-miR-30d-3p
- hsa-miR-30e-3p
- hsa-miR-3120-3p
- hsa-miR-3147
- hsa-miR-3150a-3p
- hsa-miR-323b-3p
- hsa-miR-34a-3p
- hsa-miR-34b-3p
- hsa-miR-34c-3p
- hsa-miR-370-3p
- hsa-miR-377-3p
- hsa-miR-4260
- hsa-miR-4274
- hsa-miR-4289
- hsa-miR-449a
- hsa-miR-449b-3p
- hsa-miR-449c-3p
- hsa-miR-491-3p
- hsa-miR-542-3p
- hsa-miR-573
- hsa-miR-603
- hsa-miR-624-3p
- hsa-miR-658
- hsa-miR-659-3p
- hsa-miR-761
- hsa-miR-922
- hsa-miR-93-3p
- hsa-miR-95-3p
- hsa-miR-96-3p
